# Elevated expression in Renal connecting tubule cells (cell type) (part 1 of 2)

Organism: Homo sapiens
Source: Human Protein Atlas

Genes (726):
- TCF20: (cell type enhanced, 102.8 nCPM)
- NIPA2: (cell type enhanced, 36.7 nCPM)
- CATSPERB: (cell type enhanced, 32.3 nCPM)
- OGDHL: (cell type enhanced, 133.9 nCPM)
- UMAD1: (group enriched, 269.8 nCPM)
- KCNJ1: (group enriched, 191.8 nCPM)
- SLC9A4: (cell type enhanced, 94.2 nCPM)
- ENSG00000283782: (cell type enhanced, 110.1 nCPM)
- TIGAR: (group enriched, 22.3 nCPM)
- CLMN: (cell type enhanced, 405.6 nCPM)
- ENSG00000269547: (cell type enhanced, 3.5 nCPM)
- DHRS4L2: (cell type enhanced, 9.6 nCPM)
- AC011043.1: (cell type enhanced, 29.1 nCPM)
- PDE1A: (cell type enhanced, 409.1 nCPM)
- RPS6KA6: (cell type enhanced, 123.5 nCPM)
- LHX1: (group enriched, 196.8 nCPM)
- VEPH1: (cell type enhanced, 208.9 nCPM)
- TUBGCP5: (cell type enhanced, 32.9 nCPM)
- RASGRP1: (cell type enhanced, 95.6 nCPM)
- CCDC125: (cell type enhanced, 59.1 nCPM)
- TMEM52B: (group enriched, 306.7 nCPM)
- HOXA3: (cell type enhanced, 65.2 nCPM)
- TRIM2: (cell type enhanced, 276.8 nCPM)
- LTB4R: (cell type enhanced, 3.8 nCPM)
- SKAP1: (cell type enhanced, 360.2 nCPM)
- ENSG00000281039: (cell type enhanced, 41.9 nCPM)
- FITM1: (cell type enhanced, 1.1 nCPM)
- SSC4D: (cell type enhanced, 40.4 nCPM)
- SCNN1G: (cell type enhanced, 305.3 nCPM)
- KCNK13: (cell type enhanced, 127.9 nCPM)
- ASNS: (cell type enhanced, 11.9 nCPM)
- VWA7: (cell type enhanced, 2.6 nCPM)
- MCRIP1: (cell type enhanced, 19.6 nCPM)
- OTUD1: (cell type enhanced, 8.4 nCPM)
- MRPS12: (cell type enhanced, 4.1 nCPM)
- METRNL: (cell type enhanced, 22.5 nCPM)
- GLS2: (group enriched, 5.3 nCPM)
- BMERB1 (bMERB domain containing 1): (cell type enhanced, 66.9 nCPM)
- SHROOM4: (cell type enhanced, 137.0 nCPM)
- PTGER1: (cell type enhanced, 7.7 nCPM)
- FAM171A1 (family with sequence similarity 171 member A1): (cell type enhanced, 444.8 nCPM)
- SGPP1: (cell type enhanced, 381.6 nCPM)
- CDR2: (cell type enhanced, 177.5 nCPM)
- ANKRD45: (cell type enhanced, 9.2 nCPM)
- RNF229: (cell type enhanced, 9.8 nCPM)
- ENTREP3 (endosomal transmembrane epsin interactor 3): (cell type enhanced, 4.5 nCPM)
- NOX5: (cell type enhanced, 3.6 nCPM)
- STN1: (cell type enhanced, 24.8 nCPM)
- MTR (5-methyltetrahydrofolate-homocysteine methyltransferase): (cell type enhanced, 486.5 nCPM)
- TPBG: (cell type enhanced, 4.9 nCPM)
- NIPA1: (cell type enhanced, 42.7 nCPM)
- ZC3H11B: (group enriched, 8.8 nCPM)
- LURAP1: (cell type enhanced, 59.9 nCPM)
- RGL2: (cell type enhanced, 16.6 nCPM)
- CLEC4A: (cell type enhanced, 2.8 nCPM)
- KCP: (cell type enhanced, 60.5 nCPM)
- PRTG (protogenin): (cell type enhanced, 104.6 nCPM)
- ENSG00000250349: (group enriched, 27.3 nCPM)
- BICC1: (cell type enhanced, 2040.2 nCPM)
- DET1 (DET1 partner of COP1 E3 ubiquitin ligase): (cell type enhanced, 22.8 nCPM)
- RYBP: (cell type enhanced, 109.4 nCPM)
- ZNF844 (zinc finger protein 844): (cell type enhanced, 24.7 nCPM)
- CENATAC: (cell type enhanced, 85.2 nCPM)
- GALNT14: (cell type enhanced, 182.0 nCPM)
- TOPORS: (cell type enhanced, 15.8 nCPM)
- ARMCX5: (group enriched, 4.7 nCPM)
- MYO19: (cell type enhanced, 61.5 nCPM)
- DCDC2: (cell type enhanced, 1441.3 nCPM)
- SDHA: (cell type enhanced, 75.7 nCPM)
- LRRC37A2: (cell type enhanced, 31.3 nCPM)
- TRPV5: (cell type enriched, 155.3 nCPM)
- SLC52A3: (cell type enhanced, 23.7 nCPM)
- PIK3C2G (phosphatidylinositol-4-phosphate 3-kinase catalytic subunit type 2 gamma): (cell type enhanced, 1206.6 nCPM)
- PLPP4: (cell type enhanced, 157.1 nCPM)
- SCN3A: (cell type enhanced, 146.9 nCPM)
- KIF26B: (cell type enhanced, 237.1 nCPM)
- TRPM6 (transient receptor potential cation channel subfamily M member 6): (cell type enhanced, 276.4 nCPM)
- PPARGC1A: (cell type enhanced, 744.6 nCPM)
- XNDC1N: (cell type enhanced, 84.3 nCPM)
- NEU1: (cell type enhanced, 7.6 nCPM)
- ANGPT1: (cell type enhanced, 192.8 nCPM)
- ZNF229: (cell type enhanced, 12.9 nCPM)
- ARHGAP6: (cell type enhanced, 876.1 nCPM)
- NAP1L4: (cell type enhanced, 188.2 nCPM)
- LIPC: (cell type enhanced, 43.3 nCPM)
- SCNN1B: (cell type enhanced, 163.1 nCPM)
- SNX10: (cell type enhanced, 163.4 nCPM)
- ARSJ: (cell type enhanced, 101.2 nCPM)
- L3MBTL1: (cell type enhanced, 19.6 nCPM)
- GLIS3: (cell type enhanced, 1923.3 nCPM)
- ZBTB4: (cell type enhanced, 57.5 nCPM)
- ADIPOR2 (adiponectin receptor 2): (cell type enhanced, 89.2 nCPM)
- NAA60: (cell type enhanced, 15.7 nCPM)
- NPIPA7: (cell type enhanced, 1.8 nCPM)
- DDR1: (cell type enhanced, 43.2 nCPM)
- SLC25A30: (cell type enhanced, 58.1 nCPM)
- IRF6: (cell type enhanced, 14.2 nCPM)
- TBX2: (cell type enhanced, 207.6 nCPM)
- BHMT2 (betaine--homocysteine S-methyltransferase 2): (cell type enhanced, 89.9 nCPM)
- NPIPA8: (cell type enhanced, 2.1 nCPM)
- LRP6: (cell type enhanced, 109.9 nCPM)
- GPR39: (cell type enhanced, 125.8 nCPM)
- OSBPL3: (cell type enhanced, 317.4 nCPM)
- XKR6: (cell type enhanced, 315.3 nCPM)
- USP49: (cell type enhanced, 35.4 nCPM)
- DHFR: (cell type enhanced, 429.2 nCPM)
- OTUD7A: (cell type enhanced, 82.8 nCPM)
- KCNIP4: (cell type enhanced, 4135.5 nCPM)
- DENND11: (cell type enhanced, 34.4 nCPM)
- MBOAT7 (membrane bound acylglycerophosphatidylinositol O-acyltransferase MBOAT7): (cell type enhanced, 29.6 nCPM)
- CHRFAM7A: (group enriched, 5.3 nCPM)
- POLR2A (RNA polymerase II subunit A): (cell type enhanced, 53.3 nCPM)
- AP2A2: (cell type enhanced, 198.8 nCPM)
- TMEM178A: (cell type enhanced, 197.8 nCPM)
- TMEM51 (transmembrane protein 51): (cell type enhanced, 304.7 nCPM)
- MTARC1: (cell type enhanced, 12.3 nCPM)
- EPHA1: (cell type enhanced, 3.5 nCPM)
- DNAJC28: (cell type enhanced, 3.6 nCPM)
- PHRF1: (cell type enhanced, 27.5 nCPM)
- GCGR: (group enriched, 28.7 nCPM)
- GPRASP1: (cell type enhanced, 21.5 nCPM)
- CTNND1: (cell type enhanced, 105.8 nCPM)
- HOXD10: (cell type enhanced, 124.3 nCPM)
- VPS52: (cell type enhanced, 18.5 nCPM)
- SULT1A1: (cell type enhanced, 23.4 nCPM)
- MECOM: (cell type enhanced, 6139.4 nCPM)
- MROH2A: (cell type enhanced, 2.2 nCPM)
- PDCD6: (cell type enhanced, 48.2 nCPM)
- SULT1C2: (cell type enhanced, 287.9 nCPM)
- TRPV4: (cell type enhanced, 134.0 nCPM)
- BLNK: (cell type enhanced, 260.7 nCPM)
- OR8D4: (cell type enhanced, 2.6 nCPM)
- ABO: (cell type enhanced, 102.4 nCPM)
- NFE2L2: (cell type enhanced, 1877.4 nCPM)
- CC2D1A: (cell type enhanced, 28.6 nCPM)
- GTF2H2C: (cell type enhanced, 31.2 nCPM)
- LRRN2: (cell type enhanced, 89.8 nCPM)
- AGRN (agrin): (cell type enhanced, 59.9 nCPM)
- ENSG00000254692: (group enriched, 14.2 nCPM)
- WNK4: (cell type enhanced, 58.5 nCPM)
- AATF: (cell type enhanced, 107.9 nCPM)
- NANOG (Nanog homeobox): (cell type enhanced, 2.3 nCPM)
- LAMB1: (cell type enhanced, 656.5 nCPM)
- TIMM23B (translocase of inner mitochondrial membrane 23 homolog B): (cell type enhanced, 184.3 nCPM)
- GTF2H2: (cell type enhanced, 18.3 nCPM)
- CCDC13: (cell type enhanced, 6.3 nCPM)
- HOXD8: (cell type enhanced, 47.0 nCPM)
- SLC3A1: (cell type enhanced, 115.3 nCPM)
- COLEC10: (cell type enhanced, 29.5 nCPM)
- PTH2R: (group enriched, 1471.3 nCPM)
- IBTK: (cell type enhanced, 113.1 nCPM)
- SAMD5: (cell type enhanced, 257.4 nCPM)
- CYS1: (cell type enhanced, 185.6 nCPM)
- ZNF619: (cell type enhanced, 2.1 nCPM)
- ERBB4: (cell type enhanced, 3168.3 nCPM)
- MYO3B (myosin IIIB): (cell type enhanced, 286.1 nCPM)
- NUP160: (cell type enhanced, 68.5 nCPM)
- POLN: (cell type enhanced, 14.9 nCPM)
- KAZN (kazrin, periplakin interacting protein): (cell type enhanced, 2199.9 nCPM)
- LRRC57: (cell type enhanced, 6.8 nCPM)
- WDR27: (group enriched, 113.0 nCPM)
- TNK1 (tyrosine kinase non receptor 1): (cell type enhanced, 1.5 nCPM)
- GOLGA6L9 (golgin A6 family like 9): (cell type enhanced, 5.1 nCPM)
- ZNF623: (cell type enhanced, 11.9 nCPM)
- NAIP: (cell type enhanced, 108.7 nCPM)
- XKR9: (cell type enhanced, 7.2 nCPM)
- TPCN2: (cell type enhanced, 20.5 nCPM)
- RAD51B: (cell type enhanced, 936.1 nCPM)
- RAPGEF3: (cell type enhanced, 91.9 nCPM)
- C6orf47: (cell type enhanced, 2.6 nCPM)
- VASN: (cell type enhanced, 31.1 nCPM)
- MOB1B: (cell type enhanced, 283.0 nCPM)
- VXN: (cell type enhanced, 7.0 nCPM)
- INTS3: (cell type enhanced, 41.9 nCPM)
- MAP3K15: (cell type enhanced, 83.9 nCPM)
- GOLGA6L4: (cell type enhanced, 4.6 nCPM)
- COL4A6: (cell type enhanced, 107.3 nCPM)
- MRPS18B: (cell type enhanced, 12.0 nCPM)
- PTPA: (cell type enhanced, 23.6 nCPM)
- NTSR1: (cell type enhanced, 5.5 nCPM)
- HIP1R: (cell type enhanced, 127.8 nCPM)
- RAB11FIP5: (cell type enhanced, 48.6 nCPM)
- NR3C2: (cell type enhanced, 1490.5 nCPM)
- EGLN1: (cell type enhanced, 68.3 nCPM)
- TNKS: (cell type enhanced, 257.6 nCPM)
- ZNF98: (cell type enhanced, 150.4 nCPM)
- GTF2IRD1: (cell type enhanced, 420.0 nCPM)
- CACFD1: (cell type enhanced, 9.4 nCPM)
- MRM1: (cell type enhanced, 4.8 nCPM)
- GLIS2: (cell type enhanced, 25.2 nCPM)
- ZNF365: (cell type enhanced, 13.2 nCPM)
- RHBG (Rh family B glycoprotein): (cell type enhanced, 159.0 nCPM)
- NAGLU (N-acetyl-alpha-glucosaminidase): (group enriched, 10.3 nCPM)
- ENSG00000283809: (cell type enhanced, 2.1 nCPM)
- DECR2: (cell type enhanced, 4.4 nCPM)
- TLCD2: (cell type enhanced, 3.9 nCPM)
- ARL17A: (cell type enhanced, 40.4 nCPM)
- TRPV6: (cell type enhanced, 33.8 nCPM)
- SYNJ2BP-COX16: (cell type enhanced, 4.5 nCPM)
- MUTYH: (cell type enhanced, 7.9 nCPM)
- TRIM27: (cell type enhanced, 33.1 nCPM)
- PANK4: (cell type enhanced, 4.3 nCPM)
- GLDC: (cell type enhanced, 253.3 nCPM)
- CASP8AP2: (cell type enhanced, 41.7 nCPM)
- RASAL1: (cell type enhanced, 58.6 nCPM)
- CRLS1: (cell type enhanced, 46.8 nCPM)
- DUSP16: (cell type enhanced, 81.8 nCPM)
- ENSG00000268083: (cell type enhanced, 1.3 nCPM)
- ZNF721: (cell type enhanced, 186.6 nCPM)
- SLC25A29 (solute carrier family 25 member 29): (cell type enhanced, 235.3 nCPM)
- FAM20C: (cell type enhanced, 88.7 nCPM)
- SMTNL2: (cell type enhanced, 17.9 nCPM)
- KCNC3: (cell type enhanced, 38.0 nCPM)
- PYURF: (group enriched, 4.9 nCPM)
- ENSG00000285253: (cell type enhanced, 39.6 nCPM)
- PEX26: (cell type enhanced, 29.1 nCPM)
- ARL15: (cell type enhanced, 3279.9 nCPM)
- PLCG2: (cell type enhanced, 195.3 nCPM)
- CCDC178: (cell type enhanced, 466.0 nCPM)
- MITF: (cell type enhanced, 543.0 nCPM)
- NPIPB12: (group enriched, 2.9 nCPM)
- IMMP2L: (cell type enhanced, 2091.5 nCPM)
- HCN3: (cell type enhanced, 4.9 nCPM)
- LRRC61: (cell type enhanced, 7.0 nCPM)
- ARHGAP27 (Rho GTPase activating protein 27): (cell type enhanced, 15.8 nCPM)
- ITGA2: (cell type enhanced, 509.0 nCPM)
- TCAF2: (cell type enhanced, 29.5 nCPM)
- SDCCAG8: (cell type enhanced, 231.1 nCPM)
- INPP5J: (cell type enhanced, 58.8 nCPM)
- IER3: (cell type enhanced, 87.7 nCPM)
- TNXB: (cell type enhanced, 4.8 nCPM)
- BDP1: (cell type enhanced, 184.3 nCPM)
- SH3BGR: (cell type enhanced, 11.5 nCPM)
- VAV2: (cell type enhanced, 196.8 nCPM)
- CMTR2: (cell type enhanced, 23.3 nCPM)
- NFKBIL1: (cell type enhanced, 6.8 nCPM)
- AFAP1L2: (cell type enhanced, 112.9 nCPM)
- PTH1R: (cell type enhanced, 193.8 nCPM)
- DEFB1: (cell type enhanced, 475.3 nCPM)
- CLDN12: (cell type enhanced, 25.6 nCPM)
- TMC4: (cell type enhanced, 55.6 nCPM)
- SCN2A: (cell type enhanced, 1172.9 nCPM)
- ZNF618: (cell type enhanced, 223.0 nCPM)
- CEP63 (centrosomal protein 63): (cell type enhanced, 42.3 nCPM)
- AGPAT5: (cell type enhanced, 46.2 nCPM)
- ARHGAP17: (cell type enhanced, 94.5 nCPM)
- NPIPA5: (cell type enhanced, 2.2 nCPM)
- PAX8: (cell type enhanced, 1024.4 nCPM)
- COX15: (cell type enhanced, 21.3 nCPM)
- CHD1L: (cell type enhanced, 40.8 nCPM)
- CMC2: (cell type enhanced, 76.6 nCPM)
- KYAT1: (cell type enhanced, 29.8 nCPM)
- EVPLL: (cell type enhanced, 2.9 nCPM)
- HNRNPL: (cell type enhanced, 51.7 nCPM)
- SVOPL: (cell type enhanced, 71.3 nCPM)
- PYCR3: (cell type enhanced, 2.2 nCPM)
- PDE8B: (cell type enhanced, 29.0 nCPM)
- FREM2: (cell type enhanced, 147.2 nCPM)
- SURF4: (cell type enhanced, 24.9 nCPM)
- WDFY1: (cell type enhanced, 52.1 nCPM)
- INO80D: (cell type enhanced, 115.5 nCPM)
- MTMR10: (cell type enhanced, 223.6 nCPM)
- TBC1D9: (cell type enhanced, 358.8 nCPM)
- HIGD1C: (cell type enhanced, 3.3 nCPM)
- PRR35: (cell type enhanced, 21.0 nCPM)
- SLC25A26: (cell type enhanced, 79.9 nCPM)
- ZKSCAN7: (cell type enhanced, 8.0 nCPM)
- HNRNPA1L2: (cell type enhanced, 2.9 nCPM)
- STC1: (cell type enhanced, 107.0 nCPM)
- MAD1L1: (cell type enhanced, 63.4 nCPM)
- SCRIB: (cell type enhanced, 14.2 nCPM)
- HMGCS2: (cell type enhanced, 147.2 nCPM)
- GAREM1 (GRB2 associated regulator of MAPK1 subtype 1): (cell type enhanced, 662.8 nCPM)
- HERC2: (cell type enhanced, 218.3 nCPM)
- RBAK-RBAKDN: (group enriched, 55.6 nCPM)
- RFX1: (cell type enhanced, 25.8 nCPM)
- SHANK2: (cell type enhanced, 517.9 nCPM)
- NPIPB13: (cell type enhanced, 21.0 nCPM)
- MEGF11: (cell type enhanced, 94.3 nCPM)
- PABPN1: (cell type enhanced, 59.3 nCPM)
- SGK2: (cell type enhanced, 72.2 nCPM)
- ARHGEF10L: (cell type enhanced, 327.6 nCPM)
- THOC3: (cell type enhanced, 62.2 nCPM)
- FAM24B: (cell type enhanced, 8.2 nCPM)
- TMSB4Y: (cell type enhanced, 1.3 nCPM)
- ZSWIM4: (cell type enhanced, 20.1 nCPM)
- NINL: (cell type enhanced, 210.8 nCPM)
- STPG2: (cell type enhanced, 278.4 nCPM)
- PRSS22: (cell type enhanced, 16.5 nCPM)
- ZNF99: (cell type enhanced, 9.4 nCPM)
- PRKG1: (cell type enhanced, 2013.0 nCPM)
- ZNF345 (zinc finger protein 345): (cell type enhanced, 48.6 nCPM)
- KIF12: (cell type enhanced, 97.5 nCPM)
- SHCBP1: (cell type enhanced, 32.9 nCPM)
- MCM8: (cell type enhanced, 12.1 nCPM)
- LRRD1 (leucine rich repeats and death domain containing 1): (cell type enhanced, 1.0 nCPM)
- B3GALNT2: (cell type enhanced, 61.7 nCPM)
- TNFRSF14: (cell type enhanced, 24.5 nCPM)
- C2: (cell type enhanced, 10.0 nCPM)
- CRK: (cell type enhanced, 61.5 nCPM)
- TRHDE (thyrotropin releasing hormone degrading enzyme): (cell type enhanced, 366.1 nCPM)
- BCAR1: (cell type enhanced, 41.4 nCPM)
- MYO1B (myosin IB): (cell type enhanced, 492.2 nCPM)
- KCTD8 (potassium channel tetramerization domain containing 8): (cell type enhanced, 314.8 nCPM)
- NPIPB5: (group enriched, 82.3 nCPM)
- KLHL3 (kelch like family member 3): (cell type enhanced, 149.0 nCPM)
- CLK2: (cell type enhanced, 17.5 nCPM)
- PPP2R3A: (cell type enhanced, 720.5 nCPM)
- ASAP3 (ArfGAP with SH3 domain, ankyrin repeat and PH domain 3): (cell type enhanced, 51.1 nCPM)
- TBL1Y: (cell type enhanced, 30.5 nCPM)
- PARN: (cell type enhanced, 108.5 nCPM)
- KLHL13: (cell type enhanced, 380.8 nCPM)
- LIMCH1: (cell type enhanced, 1116.5 nCPM)
- AKT3: (cell type enhanced, 404.7 nCPM)
- ENSG00000251357: (cell type enhanced, 4.5 nCPM)
- CCDC180: (cell type enhanced, 14.2 nCPM)
- SLC12A7: (cell type enhanced, 21.7 nCPM)
- KCTD11: (cell type enhanced, 1.2 nCPM)
- SAP25: (cell type enhanced, 7.2 nCPM)
- NECAP1: (cell type enhanced, 13.2 nCPM)
- NAPEPLD (N-acyl phosphatidylethanolamine phospholipase D): (cell type enhanced, 63.0 nCPM)
- SESN2: (cell type enhanced, 10.7 nCPM)
- CADPS2: (cell type enhanced, 2383.0 nCPM)
- ENSG00000267179: (cell type enhanced, 7.9 nCPM)
- GPC5: (cell type enhanced, 1144.3 nCPM)
- PTGFR: (cell type enhanced, 66.9 nCPM)
- PRKAA2: (cell type enhanced, 198.8 nCPM)
- GTF2H1: (cell type enhanced, 39.7 nCPM)
- SLC22A2: (cell type enhanced, 19.7 nCPM)
- TOX: (cell type enhanced, 755.2 nCPM)
- SMCR8: (cell type enhanced, 6.3 nCPM)
- ARHGAP11A: (cell type enhanced, 1.0 nCPM)
- AGAP5: (cell type enhanced, 13.6 nCPM)
- TMEM213: (cell type enhanced, 174.1 nCPM)
- STIM2: (cell type enhanced, 361.7 nCPM)
- PFDN5: (cell type enhanced, 30.0 nCPM)
- ZBTB22: (cell type enhanced, 2.2 nCPM)
- MFHAS1: (cell type enhanced, 479.5 nCPM)
- BDH1: (cell type enhanced, 52.1 nCPM)
- VEGFC: (cell type enhanced, 52.8 nCPM)
- SURF6: (cell type enhanced, 10.9 nCPM)
- THSD7A: (cell type enhanced, 792.9 nCPM)
- TCAF1: (cell type enhanced, 46.1 nCPM)
- FGF11: (cell type enhanced, 1.7 nCPM)
- FOXP1: (cell type enhanced, 718.5 nCPM)
- ADAM22 (ADAM metallopeptidase domain 22): (cell type enhanced, 211.2 nCPM)
- MUC6: (cell type enhanced, 5.4 nCPM)
- FBXO17: (cell type enhanced, 96.3 nCPM)
- NDUFS1: (cell type enhanced, 101.7 nCPM)
- RNASEH1: (cell type enhanced, 3.2 nCPM)
- CTIF: (cell type enhanced, 76.3 nCPM)
- LONRF1: (cell type enhanced, 50.8 nCPM)
- ZNF251: (cell type enhanced, 71.2 nCPM)
- THNSL1 (threonine synthase like 1): (cell type enhanced, 3.9 nCPM)
- GRIP1: (cell type enhanced, 1419.6 nCPM)
- MIEF2: (cell type enhanced, 7.2 nCPM)
- PAPPA: (cell type enhanced, 357.6 nCPM)
- VARS2: (cell type enhanced, 7.7 nCPM)
- SH3RF1: (cell type enhanced, 654.9 nCPM)
- CLSTN3: (cell type enhanced, 16.6 nCPM)
- RBFOX2: (cell type enhanced, 309.0 nCPM)
- ARHGAP29: (cell type enhanced, 414.5 nCPM)
- SLC5A8 (solute carrier family 5 member 8): (cell type enhanced, 22.5 nCPM)
- RPH3AL: (cell type enhanced, 138.2 nCPM)
- NUDT4B: (cell type enhanced, 1.8 nCPM)
